Organism: Rattus norvegicus
Source: Rat Genome Database disease ontology annotations
Evidence codes: ISO sequence orthology; ISS sequence or structural similarity

Genes annotated directly (1):
- Maoa (monoamine oxidase A): ISO from OMIM; ISO from ClinVar PMID:16199547; ISO from CTD PMID:8211186; 1 more

Disease: Brunner syndrome
An amino acid metabolic disorder characterized by recessive X-linked inheritance, impaired monoamine metabolism, impulsive aggressiveness and mild mental retardation that has material basis in mutation in the MAOA gene on chromosome Xp11.
Identifier: DOID:0060693
Synonyms: BRNRS; MAOA-RELATED CONDITION; monoamine oxidase A deficiency
Parent terms: is a X-linked recessive disease; is a intellectual disability; is a impulse control disorder; is a syndrome; is a amino acid metabolic disorder
